Organism: Saccharomyces cerevisiae S288C
Source: Alliance of Genome Resources disease annotations
Evidence codes: IEA electronic annotation; ISS sequence or structural similarity

Associated genes (1):
- CDC48 (AAA family ATPase CDC48): implicated, ISS based on VCP (Hsa) PMID:37509182 | implicated via orthology, IEA based on VCP (Hsa)

Disease: Charcot-Marie-Tooth disease type 2Y
A Charcot-Marie-Tooth disease type 2 that has material basis in heterozygous mutation in the VCP gene on chromosome 9p13.
Identifier: DOID:0110168
Synonyms: autosomal dominant axonal Charcot-Marie-Tooth type 2Y; autosomal dominant Charcot-Marie-Tooth disease type 2 due to VCP mutation; CHARCOT-MARIE-TOOTH DISEASE, AXONAL, AUTOSOMAL DOMINANT, TYPE 2Y; Charcot-Marie-Tooth Disease, Axonal, Type 2Y; Charcot-Marie-Tooth neuropathy type 2Y; CMT2 due to VCP mutation
Parent terms: is a Charcot-Marie-Tooth disease type 2; is a autosomal dominant disease
